Gene list: TOFACITINIB
Species: Homo sapiens
Database: Harmonizome dataset DGIdb Drug Targets 2026
Link: https://dgidb.org/results?searchType=drug&searchTerms=TOFACITINIB
Set type: drug
Association: protein-drug associations by data aggregation and curation
Measurement: association by data aggregation

Genes (11):
- STAT5A (signal transducer and activator of transcription 5A)
- STAT5B (signal transducer and activator of transcription 5B)
- PTPN6 (protein tyrosine phosphatase non-receptor type 6)
- JAK3 (Janus kinase 3)
- PKN1 (protein kinase N1)
- CSF3R (colony stimulating factor 3 receptor)
- TYK2 (tyrosine kinase 2)
- JAK2 (Janus kinase 2)
- JAK1 (Janus kinase 1)
- FLT3 (fms related receptor tyrosine kinase 3)
- YES1 (YES proto-oncogene 1, Src family tyrosine kinase)
